# short endolymphatic duct

Organism: Mus musculus
Source: Mouse Genome Informatics, Mammalian Phenotype annotations of single-gene genotypes

length reduction or truncation of the small membranous canal which connects with both saccule and utricle of the membranous labyrinth, passes through the aqueduct of vestibule, and terminates in the endolymphatic sac

Genes whose perturbation gives this phenotype (6):
- Dlx5 (distal-less homeobox 5): Dlx5<tm1Levi>/Dlx5<tm1Levi> PMID:12142028
- Eya1 (EYA transcriptional coactivator and phosphatase 1): Eya1<tm1Rilm>/Eya1<+> PMID:16916509; Eya1<bor>/Eya1<bor> PMID:18678597; Eya1<tm1Rilm>/Eya1<+> PMID:18678597
- Fgf3 (fibroblast growth factor 3): Fgf3<tm1Mrc>/Fgf3<tm1Mrc> PMID:17855431; Fgf3<tm1.1Sms>/Fgf3<tm1.1Sms> PMID:17855431
- Pax2 (paired box 2): Pax2<tm1Pgr>/Pax2<tm1Pgr> PMID:15242798
- Pax3 (paired box 3): Pax3<Sp>/Pax3<Sp> PMID:5912439
- Six1 (sine oculis-related homeobox 1): Six1<tm1Mair>/Six1<+> PMID:16916509

Identifier: MP:0008065
Synonyms: truncated endolymphatic duct
Parent terms: is a small endolymphatic duct
